Organism: Rattus norvegicus
Source: SMPDB, Enrichment Map gene sets
Note: members projected from human orthologs

Genes (27):
Adra1a, Atp1a1, Atp1a2, Atp1a3, Atp1a4, Atp1b1, Atp1b2, Atp1b3, Cacna1a, Cacna2d2, Cacnb1, Chrna4, Chrnb2, Drd1, Fxyd2, Grin1, Grin2a, Htr1a, Kcnd2, Oprm1, Pcsk2, Pomc, Scn10a, Scn1b, Slc6a2,
Slc6a3, Slc6a4

Pathway: Ethylmorphine Action Pathway
Identifier: SMP0000681
